primary ovarian insufficiency 6
Danio rerio, Alliance of Genome Resources disease annotations

A primary ovarian insufficiency that has material basis in heterozygous or homozygous mutation in the FIGLA gene on chromosome 2p13.

Identifier: DOID:0080863
Synonyms: FIGLA-RELATED CONDITION; POF6; premature ovarian failure 6
Parent terms: is a autosomal dominant disease; is a primary ovarian insufficiency
Evidence codes: IEA electronic annotation

Associated genes (1):
- figla (folliculogenesis specific bHLH transcription factor): implicated via orthology, IEA based on FIGLA (Hsa)
